Organism: Homo sapiens
Source: miEAA, NPInter mature

microRNAs (27):
hsa-miR-1205 hsa-miR-149-3p hsa-miR-150-3p hsa-miR-186-3p hsa-miR-194-3p hsa-miR-1972 hsa-miR-204-5p hsa-miR-211-5p hsa-miR-3169 hsa-miR-370-3p hsa-miR-378a-3p hsa-miR-378b hsa-miR-378c hsa-miR-378d hsa-miR-378e hsa-miR-378f hsa-miR-378h hsa-miR-378i hsa-miR-422a hsa-miR-509-3p hsa-miR-513a-3p hsa-miR-544b hsa-miR-593-3p hsa-miR-596 hsa-miR-629-3p
hsa-miR-888-3p hsa-miR-892b

microRNA set: ZNF335
